# glycerophospholipid catabolic process

Organism: Macaca mulatta
Source: Gene Ontology annotations
Aspect: biological process
Evidence codes: IBA biological aspect of ancestor; IEA electronic annotation

The chemical reactions and pathways resulting in the breakdown of glycerophospholipids, any derivative of glycerophosphate that contains at least one O-acyl, O-alkyl, or O-alkenyl group attached to the glycerol residue.

Genes annotated directly (5):
- ABHD12 (abhydrolase domain containing 12, lysophospholipase): involved in, IEA
- LOC718510: involved in, IBA; IEA
- PLA2G4B (phospholipase A2 group IVB): involved in, IBA; IEA
- PLA2G4D (phospholipase A2 group IVD): involved in, IBA; IEA
- PRDX6 (peroxiredoxin 6): involved in, IEA

Genes annotated directly: involved in, IBA (7):
- GDPD1 (glycerophosphodiester phosphodiesterase domain containing 1)
- GDPD3 (glycerophosphodiester phosphodiesterase domain containing 3)
- GPCPD1 (glycerophosphocholine phosphodiesterase 1)
- PLA2G4A (phospholipase A2 group IVA)
- PLA2G4E (phospholipase A2 group IVE)
- PLA2G4F (phospholipase A2 group IVF)
- SMPD4 (sphingomyelin phosphodiesterase 4)

Further genes annotated to more specific terms (12):
LOC717517, ENPP2, PNPLA8, PLA2G7, SYNJ1, PNPLA7, ABHD16B, PLA2G15, ABHD16A, ABHD12B, PLA2G5, PLA2G6

Identifier: GO:0046475
Synonyms: glycerophospholipid breakdown; glycerophospholipid catabolism; glycerophospholipid degradation; phosphoglyceride catabolic process; phosphoglyceride catabolism
Parent terms: is a glycerophospholipid metabolic process; is a phospholipid catabolic process; is a glycerolipid catabolic process
Child terms with annotated genes: phosphatidylserine catabolic process (4); phosphatidylinositol catabolic process (1); phosphatidylglycerol catabolic process (1); phosphatidylcholine catabolic process (10); phosphatidylethanolamine catabolic process (2); platelet activating factor catabolic process (2); 1-phosphatidyl-1D-myo-inositol 4,5-bisphosphate catabolic process (1)
